Organism: Homo sapiens
Source: CellMarker 2.0
Tissue: Testis
Condition: normal

Marker genes (3):
- IGFBP5 (insulin like growth factor binding protein 5): experiment (PMID 34471128)
- TPM2 (tropomyosin 2): experiment (PMID 34471128)
- RGS5 (regulator of G protein signaling 5): experiment (PMID 34471128)

Cell type: Stromal cell, Testis
Cell Ontology: CL:0000499
Papers: Aging, inflammation and DNA damage in the somatic testicular niche with idiopathic germ cell aplasia. Nature communications 2021 (PMID 34471128)
